# purine-containing compound transmembrane transport

Organism: Mus musculus
Source: Gene Ontology annotations
Aspect: biological process
Evidence codes: IEA electronic annotation

The process in which a purine-containing compound is transported across a membrane. A purine-containing compound is any compound that contains purine or a formal derivative thereof.

Genes annotated directly (1):
- Slc17a9 (solute carrier family 17, member 9): involved in, IEA

Further genes annotated to more specific terms (35):
Slc25a17, Lrrc8e, Slc25a42, Lrrc8c, Slc35b3, Slc29a2, Slc29a3, Slc28a3, Lrrc8a, Aqp9, Slc25a16, Slc19a1, Slc46a2, Slc25a26, Slc25a5, Slc25a24, Slc25a31, Slc28a1, Slc25a53, Slc35b2, Shoc2, Abcc5, Slc28a2b, Slc25a51, Slc43a3,
Slc29a1, Slc25a23, Slc25a41, Lrrc8b, Abcc4, Slc25a4, Slc25a47, Slc28a2, Slc33a1, Adcy10

Identifier: GO:0072530
Synonyms: purine-containing compound membrane transport
Parent terms: is a transmembrane transport; is a nitrogen compound transport
Child terms with annotated genes: purine nucleoside transmembrane transport (6); acetyl-CoA transmembrane transport (1); coenzyme A transmembrane transport (3); NAD transmembrane transport (4); mitochondrial ADP transmembrane transport (4); purine nucleotide import into lysosome (1); 5'-adenylyl sulfate transmembrane transport (2); 3'-phospho-5'-adenylyl sulfate transmembrane transport (2); guanine nucleotide transmembrane transport (10); purine nucleobase transmembrane transport (9); mitochondrial ATP transmembrane transport (7)
